Organism: Homo sapiens
Source: Harmonizome dataset GO Biological Process Annotations 2015
Set type: biological process

Genes (103):
ABHD10 ADPGK ADRB1 AGL AKR1A1 ALDOA ALDOB ALDOC AMY2A BAD BPGM CHIA CHIT1 CPS1 CTBS DHDH DHTKD1 ENO1 ENO2 ENO3 ENOSF1 FUT1 FUT2 FUT4 FUT5
FUT6 FUT7 FUT8 FUT9 G6PC1 GAA GALE GALK1 GALT GAPDH GAPDHS GCK GK GK2 GK5 GLB1 GM2A GPD2 GPI GYG1 GYG2 HEXB HK1 HK2 HK3
HKDC1 IDNK KHK LDHA LRP5 MANBA MGAM MIOX NAGA NEU1 NEU2 NEU3 NEU4 NUDT5 OGDH OGDHL PDHA1 PDHA2 PFKFB1 PFKFB2 PFKFB3 PFKFB4 PFKL PFKM PFKP
PGAM1 PGAM2 PGAM4 PGK1 PGK2 PGM1 PGM2 PGM2L1 PGM5 PHKA1 PHKA2 PHKB PHKG1 PHKG2 PKLR PKM POFUT3 PPP2R5D PYGB PYGL PYGM RBKS RPE SORD TKTL1
TPI1 TREH XYLB

Gene list: carbohydrate catabolic process
The chemical reactions and pathways resulting in the breakdown of carbohydrates, any of a group of organic compounds based of the general formula Cx(H2O)y. (Gene Ontology, GO_0016052)
Link: http://amigo.geneontology.org/amigo/term/GO:0016052
